Disease: borna disease
Species: Danio rerio
Database: Alliance of Genome Resources disease annotations
Description: A viral infectious disease that results in infection, which affects dopaminergic neurotransmission located in central nervous system, has material basis in Borna disease virus (Orthobornavirus bornaense), which is transmitted by contact with infected oronasal secretions. The infection has symptom mood disturbances, has symptom behaviour disturbances, has symptom cognitive disturbances, has symptom neurologic disturbances, and has symptom movement impairment.
Identifier: DOID:5154
Synonyms: enzootic encephalomyelitis
Parent terms: is a Central Nervous System Infections; is a Animal Diseases; is a Mononegavirales Infections
Evidence codes: IEA electronic annotation

Associated genes (21):
- aldoca (aldolase, fructose-bisphosphate C, a): marker via orthology, IEA based on Aldoc (Rno)
- aldocb (aldolase, fructose-bisphosphate C, b): marker via orthology, IEA based on Aldoc (Rno)
- atf4a (activating transcription factor 4a): marker via orthology, IEA based on Atf4 (Rno)
- atf4b (activating transcription factor 4b): marker via orthology, IEA based on Atf4 (Rno)
- bdnf (brain derived neurotrophic factor): marker via orthology, IEA based on Bdnf (Rno)
- cd44b (CD44 molecule (IN blood group) b): marker via orthology, IEA based on Cd44 (Rno)
- eif2a (eukaryotic translation initiation factor 2A): marker via orthology, IEA based on Eif2a (Rno)
- gja1b (gap junction protein alpha 1b): marker via orthology, IEA based on Gja1 (Rno)
- gjb8 (gap junction protein beta 8): marker via orthology, IEA based on Gjb6 (Rno)
- igf1 (insulin like growth factor 1): marker via orthology, IEA based on Igf1 (Rno)
- il16 (interleukin 16): marker via orthology, IEA based on Il16 (Rno)
- mif (macrophage migration inhibitory factor): marker via orthology, IEA based on Mif (Rno)
- ngfa (nerve growth factor a (beta polypeptide)): marker via orthology, IEA based on Ngf (Rno)
- ngfb (nerve growth factor b (beta polypeptide)): marker via orthology, IEA based on Ngf (Rno)
- ntf3 (neurotrophin 3): marker via orthology, IEA based on Ntf3 (Rno)
- ntrk2a (neurotrophic tyrosine kinase, receptor, type 2a): marker via orthology, IEA based on Ntrk2 (Rno)
- ntrk3b (neurotrophic tyrosine kinase, receptor, type 3b): marker via orthology, IEA based on Ntrk3 (Rno)
- parp1 (poly (ADP-ribose) polymerase 1): marker via orthology, IEA based on Parp1 (Rno)
- s100b (S100 calcium binding protein, beta (neural)): marker via orthology, IEA based on S100b (Rno)
- slc6a4a (solute carrier family 6 member 4a): marker via orthology, IEA based on Slc6a4 (Rno)
- xbp1 (X-box binding protein 1): marker via orthology, IEA based on Xbp1 (Rno)
